Organism: Homo sapiens
Source: miEAA, GO Annotations indirect mature

microRNAs (10):
- hsa-miR-125a-5p
- hsa-miR-15a-5p
- hsa-miR-15b-5p
- hsa-miR-16-5p
- hsa-miR-181a-5p
- hsa-miR-24-3p
- hsa-miR-26b-5p
- hsa-miR-27a-3p
- hsa-miR-29b-3p
- hsa-miR-409-3p

microRNA set: positive regulation of fructose 1,6-bisphosphate metabolic process (GO:0060552)
